microRNA set: MIR3150B
Species: Homo sapiens
Database: miEAA, NPInter mature

microRNAs (6):
hsa-miR-892c-3p hsa-miR-141-3p hsa-miR-29a-5p hsa-miR-200a-5p hsa-miR-543 hsa-miR-29b-2-5p
